Organism: Homo sapiens
Source: DIANA-TarBase v9

Targets supported by HITS-CLIP (112):
GNAI3, PSMB7, NAV2, PLRG1, SIAH2, SERPINB7, ICMT, CIT, SDHB, USP24, KIF26B, PRRC1, RORA, FAT4, RSPRY1, TCEAL8, HNRNPDL, PCDHGC4, PDS5B, RNFT2, TCIM, XIAP, AMMECR1L, ZC3H12C, LACTB,
PDGFA, SIN3A, OSBP, PRR14L, PRDM8, SREK1IP1, ZBTB10, CHL1, CPE, FBXW2, RAP1A, MYO6, TBC1D9B, CAMTA1, DYNC1H1, TMEFF1, STMN2, ARFGEF2, WWP1, MSANTD3-TMEFF1, CHD9, DEXI, NOM1, ZFHX4, RBFOX2,
SF3B1, ROR1, GPM6B, HEATR1, PIGK, CRIM1, ENOPH1, OLA1, SMARCAD1, CDC27, JAZF1, AP3M1, SEC11C, MAGED1, GNAQ, PICALM, PCNX3, SIKE1, XYLT1, UBQLN1, NFAT5, RHOT1, KLHL27, SKI, IK,
QSER1, SEPTIN6, HNRNPA3, PRKCB, ZNF875, ALDH6A1, CRY2, PDCD6IP, CDC42BPA, NARS1, SLC25A13, MYT1L, SYT14, COPS2, GC, NPTX2, FAT3, RUNX1T1, TPPP, CALM1, LAMTOR3, RTF1, ARAF, DOP1A, CTNND1,
TNPO1, GTF3C4, ITGAV, HIVEP1, ROCK1, OXCT1, DNAJC13, FOXJ3, TMX2-CTNND1, MAN1A2, KBTBD2, RYR3

microRNA: hsa-miR-4422
